Gene set: Corpus Luteum Cyst
Species: Homo sapiens
Database: Harmonizome dataset DisGeNET Gene-Disease Associations
Link: https://www.disgenet.org/browser/0/1/0/C0010093
Set type: disease
Association: gene-disease associations curated from genetic association studies
Measurement: genetic association by data aggregation from genome-wide association and other genetic association studies

Genes (35):
AGTR2, NFKB1, PEX14, MS4A1, AMELY, CDH3, CYP17A1, GPR34, TIMD4, SFRP4, RPL5, ANG, C1QB, IHH, MAGOHB, NXPH2, TMBIM4, MFAP2, GABRA1, NR2F1, PTGER4, GKN1, ATP6V0D2, FGD2, PRKN,
CFD, TMEM59L, MADCAM1, NMT2, FOXL2, PTGS1, COL11A1, TMOD1, IARS2, CACNB3
